Organism: Candidozyma auris
Source: Gene Ontology annotations
Aspect: biological process
Evidence codes: IEA electronic annotation

Genes annotated directly (2):
- B9J08_002855: acts upstream of or within, IEA
- B9J08_003518: acts upstream of or within, IEA

GO term: proton export across plasma membrane
The directed movement of hydrogen ions (protons) from inside a cell, across the plasma membrane and into the extracellular region.
Identifier: GO:0120029
Synonyms: hydrogen ion export across plasma membrane
Parent terms: is a export across plasma membrane; is a proton transmembrane transport
